# histone H3K9 acetyltransferase activity

Organism: Gallus gallus
Source: Gene Ontology annotations
Aspect: molecular function
Evidence codes: IEA electronic annotation

Catalysis of the reaction: acetyl-CoA + histone H3 L-lysine (position 9) = CoA + histone H3 N6-acetyl-L-lysine (position 9).

Genes annotated directly (2):
- KAT2A (lysine acetyltransferase 2A): enables, IEA
- KAT2B (lysine acetyltransferase 2B): enables, IEA

Identifier: GO:0043992
Synonyms: histone acetylase activity (H3-K9 specific); histone acetyltransferase activity (H3-K9 specific); histone H3-K9 acetyltransferase activity; histone lysine N-acetyltransferase activity (H3-K9 specific)
Parent terms: is a histone H3 acetyltransferase activity
